Organism: Homo sapiens
Source: DSigDB
Evidence: approved drug, PubChem bioassay activity

Targets (3):
- ADRB2 (adrenoceptor beta 2): IC50 2.573 uM
- CYP2D6 (cytochrome P450 family 2 subfamily D member 6 (gene/pseudogene)): IC50 24.0 uM
- ADRB1 (adrenoceptor beta 1): IC50 0.176 uM

Compound: metoprolol
